Gene set: hsa-miR-548t
Species: Homo sapiens
Database: Harmonizome dataset TargetScan Predicted Nonconserved microRNA Targets
Link: http://www.targetscan.org/cgi-bin/targetscan/vert_70/targetscan.cgi?mirg=hsa-miR-548t
Set type: microRNA
Association: target gene-microRNA associations predicted using nonconserved miRNA seed sequences
Measurement: association by computational motif search

Genes (784):
XAF1 MITD1 TTC14 ATF2 ZFAT PTCHD4 TMEM128 LARP7 MFAP3L ATG16L1 CAMLG HSPH1 ADK ADO CRB3 LSM1 SUZ12 RAB22A CMBL ZNF254 HNRNPL CNTLN PRMT2 PREX2 GLYATL2
HNRNPDL MIOS PSMA8 ARMCX1 HTR2A FZD2 NEDD4 DOK4 NFXL1 EXOC6 GOLGA6D NMT2 NRG1 MTFR1 LSS DPP8 AFG2B SLC61A1 ANO5 ADAM18 ZDHHC17 POLR2K DIPK1A CXCL11 PHF20L1
KCNAB1 MTRF1L CAPN10 ZNF493 DTX4 RFX3 PDX1 ZNF439 CHST7 ABCC6 DENND1A GALNT3 FEZ2 SPIN4 TMEM254 C9orf72 BTNL9 DIDO1 ZFP30 MTARC2 RNLS CXCL6 CFAP47 CNGB3 FLT1
PCDH20 PCDHGA11 C2orf66 SCAI ABI2 NMUR2 PTH PTK7 RIPK1 TRPA1 NDUFV3 MIA2 ZDHHC21 RBM44 PLK4 THAP1 TMED7-TICAM2 PRG4 NCKAP5 NIPSNAP3A ZNF106 IPPK PDZD11 ATXN7 SPOCK3
ERG28 TXNDC9 TICAM2 ZNF530 ZNF117 TRRAP SLITRK1 MAK DPYD FAM53A VRK1 LRP4 HSFY2 HSFY1 MAML2 UBE2V2 ST13 SLC26A1 ABCC12 AFP ELAPOR1 CEP44 ZNRF2 SDAD1 COL3A1
SPTSSA MED4 FOXD1 ITGAE DCLK3 OTOGL KLHL23 ZNF318 CLHC1 DNAJB7 FBXO11 CNTF LPCAT2 OIP5 SZT2 OR2H1 NDUFA10 DLEC1 ABCA8 WDR36 GET1 TFPI2 GBP6 TMEM243 PLG
WDR5B CYTL1 PPM1A VWA2 GPKOW SAMD8 AVIL DDR2 LMO3 RAD54B LEPROTL1 CRISP1 FGF23 ZDHHC12 FOXL1 TMEM35B KLK7 ANP32E NEXN YTHDC2 TTLL1 PHOSPHO2-KLHL23 HTRA2 NAPEPLD CCDC102B
FLRT3 PHTF2 TOX3 RIPK2 SVBP C5orf63 FCHO2 SOCS4 TMEM196 PACRGL ATP6V0B C8orf48 SCN7A DNAJC21 TARBP1 SEC23A PCDHB7 PLOD1 KRT28 ESCO1 MT1B STARD4 NUDT4 PLCH1 ADAMTSL5
ECHDC1 C1orf162 PCDHB12 ACOT12 CAP2 COL13A1 SYT16 NAALAD2 MLLT3 PTPRC ATRAID SGMS1 CXCL5 UBR3 CCSER1 DOCK4 AKAP17A CASP6 PRRG4 RBMX PIWIL1 AMPH ADAM28 POU5F1 HDIP1
ABCA3 DCK USP9Y SLC2A5 LOXHD1 RBMXL1 DYNLT5 PTPN22 GPN3 NUS1 WDR12 HTN1 SNCAIP EZR POU5F1B IFT70A S100A11 KLHL8 OTUD4 KIF21A KIAA1328 RTL4 SAFB2 TMEM182 SLC6A16
CETN3 EPHB1 NDUFAF3 DCHS2 TMEM121B RIPOR3 CCN2 MRPS10 RPL37 ZNF850 MZT1 TET1 MAP4K5 CEBPD CD2AP TRPS1 DKK2 HGD GOLGA7 RFXAP SLC7A13 DCTN5 WFDC5 RFT1 NEFH
KTN1 MAP3K6 GOLGA6L10 SLC50A1 MDH1B LAP3 GDAP2 ATP8B4 MAGEB2 CNGB1 FAM120AOS TDG BAG5 ZMYM4 ST3GAL2 MCF2 PGBD2 CAPN2 PRY PIK3C2A PPFIBP2 FPR2 DNMT3B MORC1 DPY19L4
STK35 EPHA5 PRY2 MRNIP GCOM1 CRIPT CPXM2 ATG12 PDE8A TMLHE NRIP1 JRKL MSRB3 POU1F1 HEPH SEMA3C COG3 PDZK1 GIMAP1 HESX1 LMBRD1 PPP4R1 PRPS2 MYO5B CIRSR
RGS21 PHLPP1 CATSPERT ZNF468 USP12 DTL RBM12B FOXP1 ATP7A CDH1 CARD10 UTP25 ASTN2 FADS1 ANXA6 RBBP7 NSD2 FAM241A DGAT2 FYCO1 DPT C18orf54 ZNF737 TSPAN12 POLR2M
RUFY1 FIGNL1 SLC46A3 TAB1 GRIP1 SERTAD2 SNX20 LTBP1 PLEKHA1 PLGLB1 PLGLB2 REEP1 CARF EDNRB PPP1R27 SERF1B CC2D2A HK2 TMEM236 MACF1 SERF1A CABCOCO1 ATOH7 TRIP13 DAND5
ZFP36L1 NUBP1 PTER KLF10 KDM5C NCAPG2 RPL36A-HNRNPH2 GTF2H1 GPR155 EPRS1 FNBP4 TRIM13 FERMT2 BCL2L15 KCTD9 DUOX1 GNB5 RP2 CLEC4A DCAF4L2 PSAT1 PLA2R1 SRP19 RSPH4A NCOA2
WNK3 PLET1 GAREM1 SYT10 A2M PTPN2 OCA2 PUDP SETD3 HNRNPH2 CNNM4 PABPC5 PWWP3B LEF1 TPD52 PASK LDHAL6A IL17RB CERT1 CA14 SH3KBP1 STARD3NL ZNF326 OSBPL8 PET117
ERBB4 NHSL1 APLF YPEL1 FKBP5 RNGTT FGA NHLRC3 RBBP4 ADAMTS9 PTHLH PSME4 MINDY3 DMRTA2 DUSP19 SPAG1 CLEC14A NGEF LGALSL RBMS2 CHD1 TTC3 KDM4C SLC2A2 KRTAP20-3
PRCC MATN3 ZFTA STK32B BECN1 HOXD13 RTEL1 ASIC5 SPATA6L AIPL1 PICALM UBASH3A GYS2 TBC1D7 ACADSB C17orf100 RAD21 IPO7 PCF11 MCTP1 GNPAT IFNGR1 LPXN HMCES ANO1
TMEM68 PPP2R1B PPM1G CTCF ACTR10 CAVIN2 CTAGE1 GPR158 SSU72 COMMD6 EN2 FAR1 TP53INP1 HYAL3 PACC1 PAXBP1 CHCHD4 ZNF566 SYNPO2 CALHM5 STAT3 BDH1 CLXN ADGRF5 EDRF1
HAPLN1 ABCC5 RAB40C MSTO1 CMKLR2 GABPB1 DDX4 TRIAP1 MRGPRX3 TIGIT HMGA2 PKMYT1 MGST1 PHKA1 DDB2 NETO1 CDH2 PELI1 PRDM2 SRSF12 OLFM2 XPNPEP3 COXFA4 NEU3 FAABTP
NT5C2 COX8C SFR1 CADM1 ZFP1 ABCA1 KBTBD6 ERCC4 GCA PDE7A EDNRA PHRF1 EBF1 MRPL17 ADAMTSL4 PAM ARGFX GIN1 ZCCHC7 WDR11 ZFP36L2 KNDC1 C2orf69 INPP5F MORF4L2
TNFRSF9 EFCAB14 EFCAB13 ASH2L GNG10 PHLDB2 MTMR10 LIN7C COMMD8 DNAJC25-GNG10 DIRAS2 CYBB DISC1 C6orf47 CEP70 BTBD1 MCIDAS ADGRF2P COQ5 PTPRE SLC1A1 CHCHD1 TUBB2B SCAF8 PSG3
MYO5C OLFM3 LRP2 AMPD2 RETREG1 CAND1 SCN2A MPV17L USP28 R3HDM1 NAA50 NID1 SNX16 SPMIP4 TBC1D19 PPIP5K2 TRA2A RBM43 EDDM3B BZW2 STAG1 GNPDA2 BLID SIRAL2 ZNF251
PRIMPOL LRRC1 MTHFR CNBP ADAT2 BTG1 HDAC9 UGT3A1 STXBP5 EYS ZPR1 KIF20A MRPL19 GLG1 EPCIP EIF2B2 POPDC3 FBXO9 RAB3D SYNM IL22 TCAIM SCAMP1 RNF13 PAIP1
SPRR2E APBB2 PFN2 COPS3 RNF135 NCOA3 MGAT2 GCDH SUPT7L MOXD1 SLC25A27 ATP6V1B2 ZEB1 SH3GLB1 ZNF277 KIF14 DEDD USP4 ATP2B1 IDE MAGI3 ZNF682 MARF1 MYB TAF1L
SPRR2B RMI2 IPO8 ALG13 GPD2 PLS1 MSH4 EXOC4 FAM111B SLC39A14 CDK17 KRT77 CRYGB TUSC3 ZBTB34 TRIM22 SCGB1A1 OR7A5 CTSK SULT1E1 MXRA5 TIPE2 ARHGAP42 CHRAC1 SMIM21
NOX1 NR2C2AP RAD51AP1 ITGA2 CITED2 MGARP SDCBP PRKAG2 PRKAR2B CD274 HCCS DSG1 MYCBP PAPOLB ABCA10 IAPP AGPAT5 TMUB2 HTR4 SMG1 RNF145 OCLN VWA5A ANXA4 PLIN1
LOXL1 LRRFIP1 DNAJC27 PIK3CG ZIM2 SCYL2 PRRC1 SLC4A7 SNX21 C8A ZNF280D PAPLN DRC8 CEP350 MPZL2 RORB ASF1A ZNF619 RPGR TP53TG3B API5 NPTX1 ASPH CR1 KRT71
LATS2 MIDN TP53TG3C CREBRF ZNF347 MYLK MPP7 METTL21A ANKRD17 CASP8 BLOC1S5 DHRS3 TLK2 ZC3H6 KIF3A CCDC25 RASA1 CCDC92 CAAP1 PEPD PPIB HDX PDE1C RBM24 SRSF11
VAV3 GORASP1 RGS20 YTHDF1 PKN2 TACC2 KDM2B ETNPPL ATP6V0E1 ASB1 TNFRSF10B KRCC1 TCF7L2 RALA CCDC80 SYT14 SETD5 LOC100505549 SGMS2 POPDC1 CHD6 USP42 MID1 SLC2A9 ARHGEF3
SOCS6 KPNA2 ZMYND12 SLC68A1 FAT4 ALAD SIRT1 AGO4 KRT23
